Organism: Caenorhabditis elegans
Source: Gene Ontology annotations
Aspect: molecular function
Evidence codes: IEA electronic annotation

Genes annotated directly (1):
- ufl-1: enables, IEA

GO term: UFM1 ligase activity
Catalysis of the transfer of UFM1 to a substrate protein via the reaction X-UFM1 + S = X + S-UFM1, where X is either an E2 or E3 enzyme, the X-UFM1 linkage is a thioester bond, and the S-UFM1 linkage is an isopeptide bond between the C-terminal amino acid of UFM1 and the epsilon-amino group of lysine residues in the substrate.
Identifier: GO:0061666
Parent terms: is a ubiquitin-like protein ligase activity; is a UFM1 transferase activity
